GO term: post-transcriptional regulation of gene expression
Species: Gallus gallus
Database: Gene Ontology annotations
Description: Any process that modulates the frequency, rate or extent of gene expression after the production of an RNA transcript.
Identifier: GO:0010608
Synonyms: posttranscriptional regulation of gene expression
Parent terms: is a regulation of gene expression
Child terms with annotated genes: regulation of translation (183); post-transcriptional gene silencing (199); regulation of RNA stability (125)
Aspect: biological process
Further genes annotated only to more specific terms: 443
Evidence codes: IBA biological aspect of ancestor; IEA electronic annotation; ISS sequence or structural similarity

Genes annotated directly (2):
- METTL16 (methyltransferase like 16): involved in, IBA; IEA; ISS
- TDRD7 (tudor domain containing 7): involved in, IEA; ISS

Genes annotated directly: involved in, IBA (7):
PABPC1, PABPC1L, PABPC4, RBMS1, RBMS2, RBMS3, TRIM71

Genes annotated directly: involved in, IEA (12):
- A0A8V0YJ04
- ATG14 (autophagy related 14)
- CAV1 (caveolin 1)
- FXR1 (FMR1 autosomal homolog 1)
- LARP1 (La ribonucleoprotein domain family member 1)
- MATR3 (matrin 3)
- NUDT21 (nudix hydrolase 21)
- PARP9 (poly(ADP-ribose) polymerase family member 9)
- PUM1 (pumilio RNA binding family member 1)
- PUM2 (pumilio RNA binding family member 2)
- YTHDC1 (YTH domain containing 1)
- ZC3H7A (zinc finger CCCH-type containing 7A)
